Organism: Drosophila melanogaster
Source: FlyBase phenotype annotations (phenotypic class, or the anatomical structure affected)

Genes whose perturbation gives this phenotype (1):
- CG32121 (uncharacterized protein): tono<2> (adult stage) PMID:39163855

Further genes annotated to more specific terms (21):
amx, ben, br, Cf2, cv, dpp, drpr, flw, HDAC6, Lsd-1, Lsd-2, Mef2, Mhc, shakB, stmA, twi, Ubx, up, VAChT, wap, wupA

Phenotype: mesothoracic tergotrochanter muscle
Extracoxal trochanter depressor muscle of the adult mesothoracic leg. This large muscle attaches dorsally onto the lateral scutum, adjacent to the wing base. It extends ventrally to converge to a single tendon that attaches onto a medial projection of the trochanter within the coxa. This muscle is the principal executor of the jump response. It is the largest synchronous (control) flight muscle, contracting at the onset of flight to extend the mesothoracic femur and tibia (Dickinson and Tu, 1997). It is innervated by the tergotrochanter muscle motor neuron.
Identifier: FBbt:00058925
Synonyms: jump muscle; mesothoracic extracoxal trochanter depressor muscle 66; mesothoracic extracoxal trochanter depressor of trochanter; TDM; TDT; tergal depressor of the trochanter muscle
Parent terms: is a flight control muscle; is a extracoxal trochanter depressor muscle; is a indirect flight muscle; is a mesothoracic depressor muscle
Child terms with annotated genes: mesothoracic tergotrochanter muscle cell (21)
